fat pad development
Macaca mulatta, Gene Ontology annotations

The progression of a fat pad from its initial formation to its mature structure. A fat pad is an accumulation of adipose tissue.

Identifier: GO:0060613
Parent terms: is a adipose tissue development
Aspect: biological process
Evidence codes: IEA electronic annotation

Genes annotated directly (1):
- DGAT2 (diacylglycerol O-acyltransferase 2): involved in, IEA
